Organism: Caenorhabditis elegans
Source: Gene Ontology annotations
Aspect: biological process
Evidence codes: IBA biological aspect of ancestor; IEA electronic annotation

Genes annotated directly (4):
- aman-2 (Alpha-mannosidase): involved in, IEA
- aman-1 (Alpha-mannosidase): involved in, IEA
- F52B11.2 (putative phosphomannomutase): involved in, IBA
- aman-3 (Alpha-mannosidase): involved in, IEA

GO term: mannose metabolic process
The chemical reactions and pathways involving mannose, the aldohexose manno-hexose, the C-2 epimer of glucose. The D-(+)-form is widely distributed in mannans and hemicelluloses and is of major importance in the core oligosaccharide of N-linked oligosaccharides of glycoproteins.
Identifier: GO:0006013
Synonyms: mannose metabolism
Parent terms: is a hexose metabolic process
